FOMEPIZOLE
Homo sapiens, DGIdb

Targets (4):
- ADH1C (alcohol dehydrogenase 1C (class I), gamma polypeptide): inhibitor; ChEMBL, TEND, TdgClinicalTrial
- ADH1B (alcohol dehydrogenase 1B (class I), beta polypeptide): inhibitor; ChEMBL, TEND, TdgClinicalTrial
- ADH1A (alcohol dehydrogenase 1A (class I), alpha polypeptide): inhibitor; ChEMBL, TEND, TTD, TdgClinicalTrial
- EHMT2 (euchromatic histone lysine methyltransferase 2): DTC
